Gene set: PMC6736888-41598 2019 49297 MOESM4 ESM.xlsx-HER2 exclusive-DOWNREGULATED ERBB2
Species: Homo sapiens
Database: Enrichr library Rummagene kinases
Study: PMC6736888
Set type: gene sets mined from supplementary tables of open-access papers
Resource: https://rummagene.com/

Genes (45):
- TFPI (tissue factor pathway inhibitor)
- PROK2 (prokineticin 2)
- NTS (neurotensin)
- OR5P3 (olfactory receptor family 5 subfamily P member 3)
- SPRR2E (small proline rich protein 2E)
- SPRR2G (small proline rich protein 2G)
- HAP1 (huntingtin associated protein 1)
- CAPN6 (calpain 6)
- DSG1 (desmoglein 1)
- SMR3A (submaxillary gland androgen regulated protein 3A)
- GRID2 (glutamate ionotropic receptor delta type subunit 2)
- FGF8 (fibroblast growth factor 8)
- FLG2 (filaggrin 2)
- SPRR2A (small proline rich protein 2A)
- CFHR1 (complement factor H related 1)
- SLITRK3 (SLIT and NTRK like family member 3)
- SPRR2D (small proline rich protein 2D)
- DEFA5 (defensin alpha 5)
- KRT79 (keratin 79)
- CDH8 (cadherin 8)
- OR5P2 (olfactory receptor family 5 subfamily P member 2)
- SPINK5 (serine peptidase inhibitor Kazal type 5)
- GLRA3 (glycine receptor alpha 3)
- CDC14B (cell division cycle 14B)
- PCDH18 (protocadherin 18)
- GAS2 (growth arrest specific 2)
- WFIKKN2 (WAP, follistatin/kazal, immunoglobulin, kunitz and netrin domain containing 2)
- PCDH11Y (protocadherin 11 Y-linked)
- SCGB3A1 (secretoglobin family 3A member 1)
- DRD2 (dopamine receptor D2)
- GAS2L2 (growth arrest specific 2 like 2)
- TRPM6 (transient receptor potential cation channel subfamily M member 6)
- FGF16 (fibroblast growth factor 16)
- PCDH11X (protocadherin 11 X-linked)
- CFHR2 (complement factor H related 2)
- SPRR2F (small proline rich protein 2F)
- GLB1L3 (galactosidase beta 1 like 3)
- CDC14C (cell division cycle 14C)
- LRRTM1 (leucine rich repeat transmembrane neuronal 1)
- PACRG (parkin coregulated)
- CALN1 (calneuron 1)
- SPRR2B (small proline rich protein 2B)
- LMO3 (LIM domain only 3)
- UPK1B (uroplakin 1B)
- FAT4 (FAT atypical cadherin 4)
